# DNA ligase III-XRCC1 complex

Organism: Canis lupus familiaris
Source: Gene Ontology annotations
Aspect: cellular component
Evidence codes: IEA electronic annotation

A protein complex that contains DNA ligase III and XRCC1, and is involved in base excision repair.

Genes annotated directly (1):
- LIG3 (DNA ligase 3): part of, IEA

Identifier: GO:0070421
Parent terms: is a nuclear protein-containing complex; is a catalytic complex
